Organism: Homo sapiens
Source: ChEA3, GTEx co-expression library
Content: the 300 genes whose expression follows the factor's most closely across GTEx samples

Co-expressed genes (299):
TEAD3, PGM5, SMTN, MYL6, ATP2B4, PTGFRN, LIMS2, UNC45A, MRGPRF, KANK2, TGFB1I1, CCDC69, KLHDC8B, BTC, FOXP2, SYNM, TTC23, CNN1, PDZRN3, TNRC18, LZTS2, CACNA1H, SRF, ROR2, KCNMB1,
DVL3, MYLK, PARVA, ILK, LAMA5, TSPAN18, HOXB2, ABL1, LINC01798, STON1, ACTG2, KCNQ4, HAND2, RBPMS, TACR2, MYL9, ANKS1A, DDR2, MEIS1, PALLD, LINC01778, FENDRR, TRMT61A, PLA2G2C, DHX35,
MANBAL, NRP2, FZD7, PDLIM4, SLC29A1, RNF150, MYH11, MYOCD, DMPK, PPP1R12B, ATF4, FOXF1, BOC, PYGB, BMPR1A, RTL8B, SORBS1, GJC1, SLMAP, SYDE2, DES, HOXB3, EML1, LINC01797, CACNA1C,
BAG2, SETD1B, ARHGEF25, SPOP, SEMA3A, CALD1, WWTR1, CBY1, FOXF2, HOXA3, HAND2-AS1, MYO1C, FBXL22, SCMH1, JMJD8, DENND2B, ANTXR2, HOXB4, NT5DC3, TRIOBP, LMOD1, ACTN1, MOB2, CCDC9B, ATL2,
CUEDC1, PDLIM7, PRICKLE2, JPH2, ITGA1, NEURL1B, MSRB3, NME4, CSRP1, AKT1, HS1BP3, CAVIN1, PIEZO1, LPP, TRIM47, TEAD2, VCL, CAB39L, CCDC102A, BMP3, HSPG2, PPP1R12A, HOXB-AS3, CHMP3, STON1-GTF2A1L,
TUBB6, AAR2, PPP1R12C, METTL24, PTGS1, HOXA2, MAF1, PLEKHO1, SELENOM, ENTREP3, TPM1, SYDE1, EHD2, TMEM109, LAMB2, PRUNE2, ARHGAP10, SIX5, CDC42SE2, MID1, TNFSF12, GTF2A1L, ERC1, MXRA7, SVIL,
ANGPTL1, KCTD15, EPHA7, ADAM33, ZNF503, PDE5A, DIXDC1, NKX3-2, RRAS, CILK1, HMG20B, CTDSP2, FERMT2, INAFM1, DIP2C, MAB21L2, DPYSL3, TLN1, NSMCE4A, HAND1, ZBTB4, ITGA7, PHLDA3, AOC3, KCNMA1,
TES, COL4A2, IL17RC, C6orf62, PDZRN4, SACK1D, FAM219B, RTL8A, CDIPT, CCDC107, PTMS, RAB23, PARD3, NFYA, RPA2, MARVELD1, DCHS1, RBPMS2, EMILIN1, KLHL23, PRDM11, SERTAD4-AS1, GLI3, PPT2, PCSK7,
MICALL1, PKIG, CORO1C, BMP1, KIF2A, SLC12A4, CSPG4, KIF21B, SNX33, NFIA, TENT5B, TPCN2, TBC1D1, RAP1A, PBX3, GPC4, MED22, DAPK3, ARHGEF26, HOXA4, BCL9, TBC1D20, NUP58, RAI2, SPEG,
GLP2R, VOPP1, DPY19L3, TSPAN2, HTR2B, CTF1, SSC5D, HPRT1, MRGPRF-AS1, ZNF205, RAB34, FGFR1, ATG3, CALCOCO1, LSM11, MRGPRD, ERVFRD-1, ADH5, ANKFY1, TCF7L1, CRTAP, COMMD6, FAM20B, COL15A1, SYNPO2,
RANBP3, METTL6, DLG5, AGPAT5, AREL1, UBE2Q2, ITIH5, IGSF9B, CC2D2A, ADAMTS9-AS1, NR1H2, CTDSPL, LRRN4CL, EDA, FOXN3, AGTPBP1, CHRM2, LPIN2, AMN1, TRIP6, PBX1, MEIS1-AS2, ANP32A, MAML1, NTN1,
CYRIB, BCL9L, APAF1, SEMA3E, OSBPL5, RASSF3, KLHL42, PASK, SNX15, DPT, CNTNAP3B, NFATC4, SMIM28, PREX1, KLHL29, HEPH, MAFK, FGD1, AFAP1, TMEM252, MAMDC2, NFIC, FOXP1, SMC2-DT

Transcription factor: ZNF219 (zinc finger protein 219)
